# KMS12BM HAEMATOPOIETIC AND LYMPHOID TISSUE TenPx27

Organism: Homo sapiens
Source: Enrichr library CCLE Proteomics 2020
Set type: proteins with high abundance in a cell line or tissue by mass spectrometry
Resource: https://portals.broadinstitute.org/ccle

Genes (1095):
MAGI2 FUOM ZNF76 MED8 CARMIL2 ZNF260 ANKS6 MZT1 MIEN1 HAPSTR1 BLOC1S1 SH2D3C TBX18 MANF ELANE PARP1 TTC31 SSBP1 PCMT1 RBM33 RYR1 SCAF11 RPRD2 SP2 ZNF48
F5 ZBTB14 AFTPH LAT2 EEF2K CD38 CD27 SAP30BP UBE2G2 RBMX PPP1R35 PRSS3 PARK7 PRDM1 UPRT ACTG1 SNU13 WDR83 SERPINB10 METAP1 COX5A REPS1 LSM7 PGP KMT2E
TPPP ZNF688 CSTB IRF2BP2 THYN1 KLC4 COA6 ASNSD1 IFT22 ARK2N ZC3H14 PRKD2 ESS2 STAU2 OCC1 NCOA2 CRIPT NRGN PHF10 PDIA3 HABP2 UNC119B BAG4 RIPK3 TRAFD1
PPP1R2 SRGAP2 PPIA HAPLN3 KRIT1 IRF2BP1 CHAMP1 MED22 PPIF FSAF1 MLLT6 SMYD4 TATDN1 MED19 LYPLA1 ZC3H12D EPC1 UBE2T FUBP1 POLD2 RBM38 KIAA1143 CDPF1 THAP4 FOXD2
ZSCAN25 ATF2 SF1 RABEPK PEBP1 TNRC6B ZNF445 RPS12 WHR1 SMARCE1 LIN28B ZNF839 PHF5A PYCR3 R3HDM1 TSLIG2 CD2AP GEMIN6 SURF2 EIF4B HBS1L ZBTB38 DENR GAMT FCGR2A
KBTBD4 PPM1K DDAH1 COA4 FCGBP CSTF2 ENY2 PRDX5 DDIT3 POLE4 TCN2 TAF9B HSP90AA4P FXN DR1 TRMT44 TBKBP1 ARSA BCKDHA MUC2 UBQLN2 TOR1AIP2 LSM12 THTPA REPIN1
BHMT FCHSD2 E2F7 NEDD8-MDP1 KXD1 BBX UBE2J2 RBM42 CASP10 MAST3 RAD23B ATXN2L JAK3 HMG20A LSP1 ADAT2 PPP1R15B UPF3A NUP35 THOC6 SYTL3 IGHD RLIG1 GMNN BCL2L11
ADRM1 ACAT1 RPS28 BANF1 GFRA3 DDX59 LSM1 TRPC4 GATC ANKRD40 RAE1 HAL SNRNP48 TXNL1 CYP2U1 TIFA H2AC4 GABPB1 NIT2 UQCRFS1 ALPK1 ESPN FBXW8 FAM133A PRKG2
CD37 PRCC CLNS1A RPLP1 CCDC12 PPA1 PYGO2 DMTN ZNF91 LIMD1 ANKLE1 MRTFB RBM12 TREX1 GPATCH8 ZFP64 GAGE7 PSMD9 ERP29 APOBEC3G CCDC28A ELOC BMF GTSE1 TFDP2
KLF13 ENOX2 ZC3H15 VHL NDRG3 RPP25L IRF5 CDCA5 BAHD1 EAF1 ZNF250 FKBP1B ALKBH2 UBQLN1 DPF2 BOLA1 SRSF3 NAIF1 MMACHC BCL10 ADA2 ELOB UBE2Z ZNF275 PPIL3
ZC3H10 DCP1A ACAA2 KAT8 TEDC2 EIF2D MED26 CWF19L2 RAB37 TSR2 CCM2 TPD52 CBLL1 TATDN2 MUC6 YJU2 ZKSCAN4 SLX4IP TAB3 MIF ANP32B ZNF518A STK4 SNRPC IPCEF1
PHF21A CDC42 GIGYF1 MBLAC1 YAE1 CCDC97 PLG TACC3 DISC1 DBP SSBP2 SIT1 CUTC PCGF5 DAZAP2 KAT5 DUSP11 PABPN1 SKIC8 TGIF2 SNW1 NCOA6 LMTK3 PRSS2 HSD17B10
FAHD2B RAD54L2 SNAP47 ATP5PD APOBEC3D EXOC3L4 EDF1 UBE2A CBX1 ATXN2 NUDCD3 SNRPG DNPH1 PRDX2 NEDD1 TMA7 TMED8 CREG1 TCF4 EIF1 FSD1L ZNF652 SUPT4H1 PAGR1 LGALSL
RNF168 GINS3 NCOA7 TSTD1 LSM14A LIME1 SOD1 TARBP1 BCL9 GIPC3 DDX12P CCDC15 BLNK NDUFS8 MDFIC ZNF184 CD2BP2 PELI2 IGLL5 NBPF1 ZMAT5 ZBTB2 ADGRF5 EDC3 CFAP298
BBC3 DUSP22 LIN37 GM2A NCK1 LSM3 MAPT TRIM27 CWC27 RPS27A CLPP SOX5 HIVEP3 RAVER1 ATP5F1D KNL1 CBX3 ILRUN SASH3 MLST8 FAIM FAHD2A HGH1 FOXN3 USP38
KREMEN2 BTK MEF2D BOP LIPE MDC1 NUDT8 ATXN7L3 ZFAND2B GAB1 STIMATE-MUSTN1 DAZAP1 MKRN1 KIF21A SELP NPAT SECISBP2 TAF12 SELENOW CCDC124 PRRC2A PLEKHO1 FBXO44 NFKBIE DTNB
ZNRF2 TSPYL5 BCL2L2 FAAP20 ZNF281 TIMM10B ARHGAP30 PIR HNF1B RFX5 REPS2 PIH1D1 PMS1 SF3B2 KMT2C USP16 UBR7 SNX15 PPHLN1 RGS10 VMAC OTUD6B NDUFAF3 CDH19 USF2
CMC4 DNAJB11 PABIR2 GEMIN7 HBP1 PAXX PRRC2C FKBP11 QRICH1 PNPO GPANK1 ANKRD49 ITGB1BP1 CDCA2 GGCT BLOC1S4 ZNF623 TAF10 ZNF174 TRAF3 E2F6 HMGN4 PSMB7 YOD1 SERGEF
GRWD1 DCPS CRLF3 ANKRD54 MEAF6 DNASE2 RALGPS2 TXN2 YY1AP1 UBAP2 DOHH TXN GTPBP3 KHSRP PCNP COL6A6 MGMT PITX3 ECE2 NSMCE2 MBNL2 ZNF768 AVEN HROB ALDOC
JPT2 LPXN EIF4EBP2 ZFP36L2 CNPY2 ZNF207 IRF2 ETS1 B4GALT3 CARD11 RAD54B PTGES3 SASS6 EAF2 RELB ERCC6L STX7 DCAF16 GTF2H5 NDUFA5 CRCP BLOC1S3 ZNF143 POLB EIF1AD
DTD2 GMFB TSSC4 ARL14EP MYCN TRMT112 OGG1 KHDC4 CDCA3 ZNF444 CSPP1 NME2 ELK3 PFDN6 GON7 PFDN5 ZNHIT2 TMPO TP53 PKP3 TFPT AHNAK RASSF2 UBE2NL N4BP3
NUP62 NXT2 CHMP4C RCCD1 MCRIP2 KCTD9 APIP PDCD5 AZU1 SS18 RNF7 GLRX5 PRR5 C9orf78 ERH ZNF740 PRDX4 LIN54 CNBP LSM5 SSNA1 SLC15A1 TXNDC5 SF3A2 ZNF408
RNF114 ANKRD12 IGFLR1 CASP8AP2 ERCC4 TADA3 XRCC1 RNF113A MACIR TAF15 ZNF384 EPOP GLOD4 DNAJA1 MZB1 DCTN6 MED10 SRSF10 MAZ POLE3 CYB5R2 SCNM1 CRTC2 SUMF2 RNF169
LSM4 CNST SRSF9 MITD1 PCF11 TFEB ILKAP WDR91 UBE2H IKZF1 WBP11 AKNA PPP3R1 GLYCTK RCAN1 ZC3H4 ANKRD10 AAMDC TTC39B SEPTIN3 RPAP3 IDNK NFYC HEMGN SCRN2
TCF7 ANAPC16 APCDD1 TSC22D4 NFKB2 TRMT13 DNAJB6 HSF1 ESCO1 ALG13 NELFA MPST HIKESHI ZNF668 ZKSCAN3 STK36 NEURL4 SP1 MTCL1 NOS3 CDA FAM3D MAN2B1 ZSCAN21 TTC33
SNAPIN KLHL24 PARVG TNFRSF8 ZNG1A DDT RNASE1 CLINT1 MFGE8 SDF2 RNF111 BOLA2 FKBP3 NAPRT ABITRAM DNAAF2 E2F5 SENP7 GATAD2B SULT1C4 CASC3 C19orf25 GLRX2 UBP1 POLD4
PRKD3 RFXANK SP3 RFX7 PQBP1 PPIB UBOX5 CUTA EIPR1 PRKRIP1 UBE2I MNAT1 TARBP2 MCEE PRMT2IP PROC CCDC43 ATXN7L3B GMEB2 SPIN2B DOP1A UBE2G1 CABIN1 DDI2 SNX25
MAPK13 PDHB RAD51AP1 ZZZ3 ATXN7L2 GADD45GIP1 DHRS11 PAX2 NFATC2IP CCDC88C DNAJC7 ATXN7 MRM3 C2orf68 ING1 DBNL JAK2 BKGD UQCRB CARD17P MRM1 YY1 HEBP2 CNN2 FBRS
NGRN HSPB2 MBD3 ZBTB3 POLR3H GSTP1 ALKBH4 ING5 CLIC2 RELA WASHC2A LRIF1 GFI1 ALKBH3 UROS PUS7L KANSL2 MTURN ITGB7 TIMM10 ARPC5L GPHN IKZF5 CYBB RRP15
SDF2L1 RGN MLLT11 NUCKS1 MAPDA LIN52 ELP5 FAM161A GABPA MTMR14 BLTP1 FDX1 CCDC180 FH RAD52 PCBP2 HGF UBE2V2 IKZF3 CHMP4A CD300A WNK2 GTSF1 TNIP1 ARHGEF10L
PCBD2 PATZ1 NUP153 HNRNPDL SH3BP5 NAXE UBE2D2 GPRIN3 TAF7 PDAP1 LZIC PAX5 UBE3D EIF3J GPSM3 C1orf174 PYM1 BAG1 FGFR1OP2 NAF1 CRK DNAJC24 KIZ DFFA ZNF655
PRKAB1 CFAP97 SRP9 PCNA RNF41 PITHD1 EPB41L4B FKBPL NFKB1 LRRC25 E2F2 MNX1 C15orf40 VBP1 EIF1AX NT5C ZNF692 HEXIM2 TIMCC CCDC25 UBE2J1 CDC26 PABIR1 WDR81 C1orf52
ZNF3 FAM168A SRRM2 ISCA2 ALX4 PRKCSH FBP1 LENG1 ESPL1 DENND4A MDP1 SF3B4 BICRAL NSL1 DDX17 SYNPO2L ZXDC BCL7A SLC2A4RG ZNF691 EXO1 ZNF414 PMF1 RPUSD2 PDCD7
JSRP1 RNASE6 TRNAU1AP IQSEC2 CELSR1 TFAP4 YAF2 HNRNPK USP15 ABTB1 NSRP1 VWF CORO1A ZAP70 SNCB HINT2 DYNC2H1 INO80E GATD3 UBE2M MTAP RANGRF NUFIP2 POLR2I MRE11
CCDC117 BORCS6 ADAT3 PDCD4 PWP1 SUMO1 FOXJ2 POLR2J IRF4 NKIRAS2 FBP2 ZNF581 RIDA PER2 ZNF746 POU2F1 NHP2 PPIL1 METTL18 CRIP1 HMG20B ABHD14B BTBD9 TES PDLIM1
MIIP C3orf52 EPB41 GPATCH4 ZNF217 MIS18A ZFP37 WTAP ZNF597 POLR3D PM20D2 TAGLN2 C16orf86 UCKL1 BORCS5 NAA38 MED30 RCSD1 ZMIZ2 UBL4A DNAJB9 SOX8 MRPS12 SYNRG ACSS1
WDR74 CBX7 HMCES TRAPPC2L CUEDC2 PTPN18 RNF115 SSBP4 OGFOD2 MYG1 EWSR1 MBD1 APOC3 GTF2A1 DMRTA2 MED29 SAP30 OTUD5 BRF1 KATNBL1 CALR UBXN1 COX6B1 CGREF1 PCDH10
DUT NDUFAF4 FOXO1 RPE SRSF7 POLR3G NFYB EPS8L2 SH3GLB2 CEP128 PPCDC KATNAL2 ARID3B SSU72 TIMM13 AIMP1 SPOCK2 MTPN PCBP1 FIP1L1 PPP1R12A PMF1-BGLAP TBC1D32 ZNF706 STOML2
NOPCHAP1 DENND4C LSM2 TNNC2 NUP42 RFXAP FAM185A NME1 DCTPP1 TBX15 SLC4A1AP WASH2P ING4 ACTL8 TSEN54 SH2D2A CPN1 AKAP8 PDRG1 BLOC1S2 RASSF5 HIRIP3 BUD13 UBE2N PDCD2L
GPKOW CCDC174 PUS3 COA1 PUS7 NCOA3 PRRC2B SWI5 RBBP7 DESI1 TTC21A RPS21 PITPNA ICAM3 CD48 ATN1 SELENOI EIF4ENIF1 RABGAP1L RPRD1A PURG RIPK2 PLAGL2 TCEA1 UBXN7
SRM SMN1 ZC3H8 GEMIN2 CHCHD2 PALS2 ELK1 C12orf43 LUC7L2 TLR7 TMEM102 ST14 ARMC7 TRPT1 SAP18 PHF13 AIP ZNF484 REL MLF2 TSEN2 CDC42SE1 PASD1 NFYA RAMAC
ASRGL1 PPP4R2 UPF3B GCFC2 EIF4EBP1 SLC25A40 PCSK6 NUDT16 WIPF1 SEC13 RABIF MED28 MYH8 CIZ1 IKBKE UBFD1 SPEN BHLHE41 NSFL1C BLOC1S5 FLI1 CD53 AKAP19 POM121C UBN2
NELFE RTF1 TATDN3 NTAQ1 DENND1C GFER PFDN2 IBTK NOLC1 NIT1 ARHGDIB DPF3 ZNF526 FLYWCH2 ZBTB46 FANCE IKZF4 EEF1D PPIE LRRC47 ENTPD2 VTN REG4 TUBB4A GINS2
IFI30 IL33 BORCS7 RBM41 SIVA1 PURB SLC7A6OS ETS2 SYF2 ISCU EEF1B2 APOBEC3C POLR3K MYC CCDC28B FNBP4 CDH15 PRR14 OTX1 BUB3
